Set: heterotopia
Species: Homo sapiens
Database: Harmonizome dataset GeneRIF Biological Term Annotations
Set type: biological term
Association: gene-biological term associations from literature-supported statements describing functions of genes
Measurement: association by literature curation

Genes (11):
- ACSL5 (acyl-CoA synthetase long chain family member 5)
- ARFGEF2 (ARF guanine nucleotide exchange factor 2)
- DCHS1 (dachsous cadherin-related 1)
- DCX (doublecortin)
- EML1 (EMAP like 1)
- ERMARD (ER membrane associated RNA degradation)
- FAT4 (FAT atypical cadherin 4)
- FLNA (filamin A)
- PAFAH1B1 (platelet activating factor acetylhydrolase 1b regulatory subunit 1)
- PQBP1 (polyglutamine binding protein 1)
- RELN (reelin)
